Organism: Saccharomyces cerevisiae
Source: YeastEnrichr library GO Molecular Function 2018
Set type: genes annotated to a Gene Ontology molecular function

Genes (14):
HPA2, ARG5, GNA1, ATF2, ATF1, PAA1, ESA1, PBI1, LRO1, HPA3, ARG7, SLI1, ARG2, KRE33

Gene set: N-acetyltransferase activity (GO:0008080)
